Organism: Homo sapiens
Source: DisGeNET, all sources
Class: Disease or Syndrome

Score 0.1 to 0.3 (12):
GABRA1, GABRD, GABRG2, SCN1A, SCN1B, SCN2A, SCN9A, STXBP1, PCDH19, ADGRV1, STX1B, HCN1

Disease: Obtundation status
UMLS: C4023511
